CACNA2D4 (Homo sapiens): relations recorded in MSigDB transcription factor motif sets

CACNA2D4 has its expression controlled by CRX; PITX2.